ZNF146 (zinc finger protein 146)
Homo sapiens, ChEA3 tissue library, all tissues

Content: genes co-expressed with the factor in samples of this tissue

Co-expressed genes (300):
DNA2 DTL NUP155 TCP1 HNRNPC XRCC5 G3BP1 PAICS NPM1 LDHB ABCE1 CCT8 HSPD1 BPTF CSE1L CDC7 CCT6A DDX21 TMPO SRSF10 SRSF1 BUB1B HNRNPA1 HEATR1 UBA2
ZNF286A DBF4 DHX15 IARS1 HNRNPU NUP205 SERBP1 DLGAP5 FOXN2 CSNK2A1 MSH2 NDC1 NAA15 TARS1 PPAT MCM4 ILF2 TMX1 LARS1 SSB CCT7 PTGES3 PSAT1 ZNF721 SRP9
SYNCRIP CCT5 RAN NONO MAD2L1 ENAH HNRNPA2B1 U2SURP HMGB3 HNRNPH1 PRKDC SET PSIP1 TOP2A CCT4 HNRNPR GART IPO5 DEPDC1 HMGB1 PRPF40A PLK4 HMGCR TCEA1 METAP2
TOMM20 TFAM ECT2 ZNF507 WDR43 SUPT16H KIF11 AGPAT5 SMC2 WDR3 SLC39A10 LRPPRC EPRS1 ASPM HSP90AB1 WDHD1 BCAT1 GMPS KIF23 CDC123 CCT3 FUBP1 RRP1B PARP1 ARHGAP11A
NCAPG2 IPO7 SINHCAF XPO1 CCNA2 POLA1 SLC16A1 GINS1 NCAPG RRM1 BUB1 TPX2 RPL17P40 NARS1 GLO1 BZW1 DCAF13 XPOT VRK1 CCNC CCNG1 NOLC1 LARP4 MCM3 CXADR
TTK AEBP2 HELLS FERRY3 SMARCAD1 SKA3 WDR36 RBBP4 FANCI EIF3E SLC38A1 CDK1 ETF1 NASP XRCC6 TSR1 CKAP5 MTHFD2 KPNA2 SRPK1 HMMR CBX3 RIF1 RPRD1A KIF20A
BCCIP EIF3A GDI2 IDH1 RNGTT E2F7 HSPA9 TMEM167A MAPK6 EIF2S3 HACD3 BMS1 CCT2 RFC3 USP45 H2AZ1 ATAD2 EIF2S1 L1TD1 BLM ZNF85 DENR SPAG5 NUDT21 FBXO5
SMC4 EXO1 MELK RSL1D1 GTPBP4 CCNB1 NUP107 RBMX YWHAZP4 NUP54 EIF4B NUDT15 UTP20 G3BP2 HAUS6 SUMO1 CDC6 DHX9 EIF4E CNBP STK26 CENPQ NOC3L CENPE NAA50
MCM7 ZMYM4 PUM3 DCP2 TNPO1 YES1 CIP2A CAPRIN1 IGF2BP3 TAF1B PRC1 BIRC5 CKAP2 TERF1 NOL11 TXLNG MRPL3 RAD51AP1 NUP50 STIL MAK16 SF3A3 KIF20B HSPA8 HNRNPK
MYH10 SRSF3 AASS TPR DARS2 PARPBP R3HCC1L LYPLA1 CBX5 SMN2 PRDX3 ETNK1 ZCCHC10 STRAP ACTL6A GMNN KIF14 ENO1 NUSAP1 CRIPTO CDC25A EIF1AX WDR75 UBE2V2 RBM12
TASOR DEPDC1B BRIX1 NAE1 SMARCC1 HLTF DKC1 FARSB HAT1 ZNF770 CTB-2L9.1 ANP32E PUS7 KIF2C CTPS1 API5 SNRNP40 C18orf54 KIF4A RSL24D1 TCERG1 PSMA3 NUP160 GULP1 UBE2G1
AZIN1 QSER1 MMADHC LIN28B AASDHPPT CCNB2 IGF2BP1 CCDC138 TMTC3 RARS1 TMED2 PSMD11 HNRNPH3 ASCC3 MASTL RFC5 LMNB1 WRN HNRNPF DHFR PPP1CC RO60 PSMD14 ZMPSTE24 NSRP1
